Disease: pulmonary alveolar proteinosis
Species: Caenorhabditis elegans
Database: Alliance of Genome Resources disease annotations
Description: A lung disease that is characterized by abnormal accumulation of surfactant occurs within the alveoli, interfering with gas exchange.
Identifier: DOID:12120
Synonyms: Pulmonary Alveolar Proteinoses
Parent terms: is a lung disease
Evidence codes: IEA electronic annotation

Associated genes (2):
- mars-1 (Methionine--tRNA ligase, cytoplasmic;tRNA-binding domain-containing protein): implicated via orthology, IEA based on MES1 (Sce)
- abt-4 (ABC transporter domain-containing protein): implicated via orthology, IEA based on ABCA3 (Hsa), Abca3 (Mmu)
